Set: oxotremorine M
Species: Homo sapiens
Database: Harmonizome dataset CTD Gene-Chemical Interactions
Description: A quaternary ammonium ion that has formula C11H19N2O. (Chemical Entities of Biological Interest Ontology, CHEBI_38322)
Link: http://ctdbase.org/detail.go?type=chem&acc=C042743
Set type: chemical
Association: gene-chemical associations by manual literature curation
Measurement: association by literature curation

Genes (7):
- BCAR1 (BCAR1 scaffold protein, Cas family member)
- CHRM1 (cholinergic receptor muscarinic 1)
- CHRM3 (cholinergic receptor muscarinic 3)
- PXN (paxillin)
- PTK2 (protein tyrosine kinase 2)
- CHRM2 (cholinergic receptor muscarinic 2)
- CHRM4 (cholinergic receptor muscarinic 4)
